Structure: P12
Species: Caenorhabditis elegans
Database: Alliance of Genome Resources curated wild-type expression
Description: Postembryonic blast cells for ventral cord motorneurons, ventral hypodermis, vulva, male preanal ganglion; ventral hypodermis in L1
Identifier: WBbt:0004409
Parent terms: is a ventral cord blast cell

Genes expressed here (41):
- apr-1 (Adenomatous polyposis coli protein;Adenomatous polyposis coli protein-related protein 1): (Nematoda Life Stage, immunohistochemistry) PMID:10766743
- bar-1 (Beta-catenin/armadillo-related protein 1): (Nematoda Life Stage, immunohistochemistry) PMID:9716532
- ceh-20 (Homeobox protein ceh-20): (Nematoda Life Stage, in situ reporter) PMID:15750187
- cul-2 (Cullin-2): (Nematoda Life Stage, immunohistochemistry) PMID:10587644
- cwn-1 (Protein Wnt-1): (Nematoda Life Stage, RNA in situ) PMID:21653614
- cye-1 (G1/S-specific cyclin-E): (Nematoda Life Stage, immunohistochemistry) PMID:12606285
- daf-12 (Nuclear hormone receptor HR3;Nuclear hormone receptor family member daf-12): (Nematoda Life Stage, in situ reporter) PMID:10859169
- daf-3 (Smad protein daf-3): (Nematoda Life Stage, in situ reporter) PMID:9334330
- dpy-19 (C-mannosyltransferase dpy-19): (Nematoda Life Stage, in situ reporter) PMID:11023868
- dpy-7 (Cuticle collagen dpy-7): (Nematoda Life Stage, in situ reporter) PMID:9121480
- egl-18 (Putative transcription factor egl-18): (Nematoda Life Stage, in situ reporter) PMID:14975731
- egl-20 (Protein Wnt): (Nematoda Life Stage, RNA in situ) PMID:21653614
- elt-3 (Transcription factor elt-3): (Nematoda Life Stage, immunohistochemistry) PMID:10191044
- eor-1 (C2H2-type domain-containing protein;Zinc finger protein): (Nematoda Life Stage, in situ reporter) PMID:12130541
- eor-2 (EOR-2): (Nematoda Life Stage, in situ reporter) PMID:12130541
- ets-4 (Transcription factor ets-4): (Nematoda Life Stage, in situ reporter) PMID:11175356
- hbl-1 (C2H2-type domain-containing protein;Hunchback-like protein): (Nematoda Life Stage, in situ reporter) PMID:9917360; (Nematoda Life Stage, in situ reporter) PMID:12737800
- hlh-3 (Helix-loop-helix protein 3): (Nematoda Life Stage, in situ reporter) PMID:18586090
- let-502 (Rho-associated protein kinase let-502): (Nematoda Life Stage, in situ reporter) PMID:10208747
- let-70 (Ubiquitin-conjugating enzyme E2 2): (Nematoda Life Stage, in situ reporter) PMID:8670823
- lin-14 (Protein lin-14): (Nematoda Life Stage, immunohistochemistry) PMID:2922060
- lin-17 (Frizzled-4): (Nematoda Life Stage, in situ reporter) PMID:16631156
- lin-39 (Homeobox protein lin-39): (Nematoda Life Stage, in situ reporter) PMID:16412617
- lpr-1 (Lipocalin domain-containing protein;Lipocln_cytosolic_FA-bd_dom domain-containing protein): (Nematoda Life Stage, in situ reporter) PMID:19269285
- mab-5 (Homeobox protein mab-5): (Nematoda Life Stage, immunohistochemistry) PMID:8103754
- mig-5 (Segment polarity protein dishevelled homolog mig-5): (Nematoda Life Stage, in situ reporter) PMID:16899238
- mir-57 (ncRNA): (Nematoda Life Stage, in situ reporter) PMID:20824072
- nhr-25 (Nuclear hormone receptor family member nhr-25): (Nematoda Life Stage, in situ reporter) PMID:10772806
- nhr-40 (Nuclear hormone receptor family member nhr-40): (Nematoda Life Stage, in situ reporter) PMID:16920335
- plx-1 (Sema domain-containing protein): (Nematoda Life Stage, in situ reporter) PMID:11959816
- plx-2 (Plexin-2): (Nematoda Life Stage, in situ reporter) PMID:17507686; (Nematoda Life Stage, in situ reporter) PMID:22197242
- pry-1 (Axin-like protein pry-1): (Nematoda Life Stage, in situ reporter) PMID:12023307
- psa-3 (Transcriptional coregulator psa-3): (Nematoda Life Stage, in situ reporter) PMID:16824957
- qua-1 (Protein qua-1): (Nematoda Life Stage, in situ reporter) PMID:16502424
- ref-2 (Zinc finger transcription factor ref-2): (Nematoda Life Stage, immunohistochemistry) PMID:12091304; (Nematoda Life Stage, in situ reporter) PMID:23586691; 1 more
- unc-40 (Netrin receptor unc-40): (Nematoda Life Stage, in situ reporter) PMID:8861903
- unc-6 (Netrin unc-6): (Nematoda Life Stage, in situ reporter) PMID:8562088; (Nematoda Life Stage, in situ reporter) PMID:20382828
- unc-73 (CRAL-TRIO domain-containing protein;DH domain-containing protein;Rho guanine nucleotide exchange factor 26;Triple functional domain protein): (Nematoda Life Stage, in situ reporter) PMID:9529254; (Nematoda Life Stage, in situ reporter) PMID:16140983
- unc-83 (KASH domain-containing protein;Nuclear migration protein unc-83): (Nematoda Life Stage, immunohistochemistry) PMID:11748140
- vab-15 (Homeobox protein vab-15): (Nematoda Life Stage, in situ reporter) PMID:11333230
- wrt-8 (Warthog protein 8 N-product): (Nematoda Life Stage, in situ reporter) PMID:10523520
